Organism: Homo sapiens
Source: Harmonizome dataset NURSA Protein Complexes
Set type: protein complex
Association: protein-protein complex associations by identification of protein in complex recovered using IP-MS
Measurement: protein complex by immuno-precipitation followed by mass spectrometry

Genes (269):
FASN, GTF3C2, QKI, HSPA6, KPNB1, DHX9, HSPD1, EIF2B1, TUBB7P, RPLP2, ZNF217, RPS23, SUPT16H, ANAPC2, HNRNPK, HSPA1L, PCBP2, H1-10, CDC16, ANAPC4, HMG20A, EXOSC10, RBBP4, PTBP1, RPL3,
RPL11, DDX17, NDRG1, RAN, TBL3, RPL27A, CTBP2, HDAC2, UBAP2L, HRNR, ANLN, TRIM56, CTBP1, ACTC1, RPS7, ZMYM2, HSP90AB1, PSMD2, HSPA9, DDX52, NUCLEOLIN, LDHB, RFC4, GLYR1, TRIM28,
PRPF19, CSTA, EIF2B3, PGK1, POLDIP3, WDR82, HMG20B, H1-0, NUMA1, H1-1, NOP56, TKT, SNRNP200, NHP2, LDHA, TUBB2A, ANAPC7, EEF1A1, CRTC3, NAT10, RPL7, RIF1, WDR5, INTS4, EIF2B5,
PFKL, DCTPP1, EIF2S2, SCML2, LACRT, USP7, KPNA2, DDX3Y, EIF2B4, H2AC8, GAR1, ALYREF, H1-3, RUVBL1, PARP1, TRIM27, RPL8, ANAPC1, RFC3, PCBP1, TPI1, WDR36, HNRNPU, RPL28, ACTG1,
TOP2B, YWHAZ, SAMD1, RBM39, MKI67, HSP90AA1, PFKP, DNM2, GATAD2B, MATR3, DDX50, MAPK8IP3, RCOR3, GAPDH, FBL, EXOSC3, UBA1, HSPA5, RBM28, RPL18, CAPRIN1, DDX5, TP53BP1, RCOR2, LZTR1,
STRN4, HNRNPH2, EEF1A2, RPS3, YKT6, TUBA1C, CKAP5, PRKDC, HSPB1, BRIX1, G3BP1, CDC27, TOP2A, HNRNPM, POLR1A, SAR1B, DDX21, PELP1, RPL21, EIF4A3, HNRNPA1, PCMT1, HDAC1, RBM15, PHF21A,
PRDX1, RPL24, TUBA3E, H2AC18, TUBA1B, COPZ1, DDX19A, EIF2S1, RPL17P39, CDC23, RPL7A, PGAM1, ACTG2, RPL13, TARDBP, MVP, TPR, DSG1, DKC1, API5, RPS25, RPS6, DYNLL2, RPL19, PCM1,
IQGAP1, MDC1, IGFBP3, KDM1A, RPLP0, HSP90B1, TOP1, ENO1, TUBB, TUBB4B, IK, DDX39A, NPM1, ANXA1, RPL29, SMU1, WDR18, HSPA2, PLIN3, RREB1, LMNA, EIF2S3, CCT2, EXOSC9, RFC5,
DNAJA1, RFC1, YWHAE, HSPA8, PWP2, HCFC1, CDC5L, SMC3, RPS2, CDC42BPA, EIF2B2, ADCY4, NOP58, VTA1, GPI, SEPTIN2, ANAPC5, NOP2, ALDOA, TUBB6, NOLC1, FHL3, TMPO, PUF60, XPO1,
G3BP2, ELAVL1, GTF2I, DIDO1, CDSN, RPL31, RPS15A, DCD, ZNF444, RPL6, RPS8, RCOR1, TCOF1, GSE1, RPL27, PKM, NOL4, VIM, RPL14, RPS13, DSP, C4B, CSE1L, FGA, RFC2,
KHDRBS1, SRP14, EBNA1BP2, ACTL6A, DDB1, ZMYM3, CCT4, ACTB, DYNC1H1, RPS14, GANAB, UBR5, SEPTIN9, CHMP5, RPS27A, PARP4, RUVBL2, HSPA1B, FLNA

Set: BL1036 (KDM1)
